Naja philippinensis: curated Gene Ontology annotations
Source: UniProt-GOA
Evidence codes: EXP inferred from experiment

extracellular region (cellular component, GO:0005576)
- P60773 (Short neurotoxin 1): located in, EXP PMID:4426734
